# nom (numerous disordered muscles)

Organism: Drosophila melanogaster
Source: GTRD 18.06
Method: at least one ChIP-seq meta-cluster of the factor in the promoter, -1000 to +100 bp from the transcription start site

Bound genes (1247):
Sox14, Tsp5D, lncRNA:CR46075, raw, lncRNA:CR44713, CG17186, scny, Svil, CG5853, CtsB, CG7694, alphaCOP, CG8172, RpL27, CG12814, DnaJ-1, Nepl20, snoRNA:Psi28S-2444, CLIP-190, CG42488, Jheh1, CG17982, Phs, Ubr3, Trf2,
Akr1B, AMPdeam, Ptp99A, out, cpx, CG6983, CG5938, RpL4, CG8490, CG5966, Fbxl4, pre-mod(mdg4)-V, Delta, RpL7-like, aralar1, Vha13, hang, pio, FBgn0036125, Reph, lncRNA:CR45613, Wdr62, CG12316, CG12708, skd,
Dtwd2, CG9784, lncRNA:CR45363, Sfxn1-3, Aplip1, miple2, sds22, cana, asRNA:CR45874, Hmt4-20, ftz-f1, CG10663, CG15771, RpL35, tRNA:Tyr-GTA-1-7, CG4586, Trmt6, Rtca, E(spl)mdelta-HLH, loco, lncRNA:CR46229, Vps4, snRNA:U5:63BC, CG6357, lncRNA:CR43716,
CG8306, CG10005, Ns4, Tbh, SCaMC, Gal, mRpL2, CG33169, FBgn0285962, tun, CG34164, wdp, CG13893, MCTS1, Acadvl, CG7810, GstT1, Cortactin, Cad74A, smal, CG3603, Ppa, Vinc, org-1, Fkbp14,
Lamtor3, cic, CG15096, Tsp42Ej, CG2698, ec, larp, w, luna, MAPk-Ak2, gish, CG7130, CG10713, dsx, egr, ced-6, Tep4, Best1, lncRNA:CR45168, CG18549, snoRNA:Or-CD11c, Irp-1B, Cpr97Ea, btsz, lncRNA:CR43651,
lolal, CAH3, Nph, Cp190, pAbp, Hsp70Ba, FBgn0266421, CG13300, Trp1, cpo, CG13023, Gbp1, CG13566, CG1227, eIF4EHP, Dref, chif, Spn42Da, fkh, CG43658, Top1, lncRNA:CR44655, snoRNA:U49:66Db, lncRNA:CR44285, lncRNA:CR42549,
RpS4, blow, RpS8, CG32772, asRNA:CR45928, jim, t-cup, CG7772, Idh3g, CG43850, lncRNA:CR45183, snoRNA:Or-CD11a, Coq3, Tsp3A, Pdss2, CG42365, CG30183, mfr, stwl, pre-mod(mdg4)-AB, dnc, didum, elav, CG13917, NTPase,
mgl, Edem1, snoRNA:Me28S-A982a, Nost, CHMP2B, CG1142, orion, pzg, CG5335, BTBD9, lncRNA:CR43431, tutl, NHP2, tRNA:Lys-TTT-1-1, Lmpt, RpL41, CG3552, snoRNA:Me28S-C3227b, CG13501, Lst, lncRNA:CR43654, snoRNA:Psi28S-2996, Sarm, ics, RpL30,
Fer1HCH, snoRNA:Or-CD8, sns, M7BP, CG3880, FBgn0003888, CG42663, CG9815, CG7330, sgl, Ns2, CG10543, Nup35, CG12402, wtrw, Fur1, cmb, lncRNA:CR44566, snoRNA:Me28S-C3227a, CG8034, RpL18, Pde11, snoRNA:Me28S-A774a, lncRNA:CR45433, Ir60e,
lncRNA:CR44299, CG42700, RpL10, SCOT, CycB3, NFAT, asRNA:CR45620, CG14787, otk2, oc, ITP, CG12744, snoRNA:Psi28S-1153, Lrr47, Tmep, BCAS2, Bcat, CG8353, wit, Gcn5, CG12929, CG5611, Trxr1, dikar, snoRNA:U49:66Da,
Pfrx, Syp, CG31038, anox, Rb97D, REPTOR, CG42353, CG7379, cv-2, rut, JhI-21, CG17294, CG13024, pre-mod(mdg4)-X, CG13560, rdgA, Nup58, N, CG5098, CG14830, asRNA:CR46005, CG9008, DhpD, CG5500, rdgB,
CG1275, Lip4, lncRNA:CR44762, CARPB, lncRNA:CR44763, PAPLA1, lncRNA:CR31044, CG11964, FoxK, Etfb, GstE1, Naglu, Sema1a, CG3919, Vrp1, CG30377, lncRNA:CR45421, shep, scyl, Su(z)2, Mybbp1A, dpr18, Tob, AGBE, MESR6,
CG4995, Cdc16, CG33947, FBgn0050456, CG11883, CG44325, CG14995, moody, Cirl, tRNA:His-GTG-1-2, wal, pum, CG10077, Alp12, Egfrap, EMC6, mRpS31, CG7632, CG43783, l(1)G0289, Cam, CG4496, CG31121, Ent2, lin,
Ppcs, dsb, papi, Cad96Ca, asRNA:CR45827, CG43954, CG17597, wech, Sk2, AnxB11, aus, Setd3, Pif1B, CG2921, Eip93F, RpS27A, CG42240, CG7231, CG2641, CG9471, CG11041, lncRNA:CR44526, rols, CG32700, CG9147,
CG8568, EMC5, CG10165, spir, CG14132, P5CDh1, CG14408, AnxB10, CG31886, B52, Gug, CG31075, lncRNA:CR44547, Mmp2, jbug, nebu, Sirt1, C1GalTA, Trmt61, FASN1, CG42271, lncRNA:CR46041, elB, CG6891, CG7841,
HmgZ, shd, lncRNA:CR44733, tRNA:Leu-CAG-1-6, futsch, lectin-28C, Ciz1, CG7675, RpL24, amrt, CG17778, l(2)k09848, CG14411, CG10126, Rbp6, SamDC, RpLP2, CG3939, snoRNA:Me28S-U1848, tRNA:His-GTG-1-3, CG5180, lncRNA:CR44720, pre-mod(mdg4)-C, brm, pre-mod(mdg4)-AE,
ctrip, in, Glyp, Acp63F, sky, mura, Amacr, RpS7, CG32512, CG7668, CG42258, CG15747, LanB2, asRNA:CR43426, mub, aru, Miro, Hr96, Art3, Srp19, snoRNA:Psi28S-3342, CG17574, CG5757, CG5116, l(1)G0320,
sp3, CG12581, sdt, Pez, Rap2l, CG9812, Kmn2, dpa, Rab40, CG6847, Gp93, eIF2Bbeta, bbg, lncRNA:CR44758, asRNA:CR43875, Pino, rn, CG2604, mRpS10, RhoGAP18B, CG13101, asRNA:CR45134, CG10413, CG13585, noc,
CG10738, RpS18, asRNA:CR44179, Fit1, Irc, CG13124, lncRNA:CR44726, CG10747, Rbcn-3B, clu, dup, dmGlut, CG13531, CG2841, snoRNA:Or-aca2, chas, pic, eEFSec, Sf3a1, Swip-1, CG13912, POSH, chinmo, chb, Adsl,
Snoo, siz, Cds, lncRNA:CR44146, Ets21C, plu, sug, sick, pnt, RpL23, CenG1A, CG2924, dpr20, Hexo2, Ten-a, MED6, Fbw5, CG12974, mir-954, eIF6, DIP-eta, CG34355, CG43102, vari, yps,
lncRNA:CR46085, Uev1A, lncRNA:CR31840, sli, AhcyL2, CG15514, GluProRS, hdly, lncRNA:CR44149, SNF4Agamma, Gk1, Kul, lncRNA:CR43126, sloth2, lncRNA:CR46006, CG31431, Chro, Gapdh2, lncRNA:CR45640, lncRNA:CR44681, GstE10, RpL23A, Tcs5, HP5, spn-B,
Gale, RpL35A, CG7601, ago, Ten-m, CG7966, RluA-1, Lon, plum, RpS15, Lrt, Hpf1, CG33116, CG16956, Mhcl, nkd, Sap-r, CG43051, CG2145, Mppe, lncRNA:CR45659, Jupiter, snoRNA:Me28S-A774b, CG7860, lncRNA:CR44616,
Bx, Ssl1, CG7879, CG31689, CG4558, CG34136, CG15337, CG3609, CG11899, ms(3)K81, Mkk4, Pax, p38b, UGP, Hayan, CG2258, cry, CG7970, CG13919, puc, CG15628, CG11069, drl, form3, RpL11,
for, lncRNA:CR44339, CG6006, mRpL41, SsRbeta, mRpL43, CG15743, spz3, CG10877, Rhp, mRpS6, CG4927, Sec61gamma, SLIRP1, rau, kst, CG12075, XNP, vnd, CG9747, Grip71, dhd, Usp47, GstT4, Lpin,
CG8908, CG11095, CG13204, CG31789, Dyrk2, asRNA:CR45889, mtd, ds, CG43319, Ilp6, snoRNA:Psi28S-2949, egl, CG43293, CG17896, GstE13, app, CG12241, CG42784, spidey, CtsK1, CR33222, cu, mir-4986, CG13334, Vps33B,
zfh2, CG42237, RpL39, l(2)k09913, Mkp3, CG1907, Cht12, Spn77Ba, Pex2, lncRNA:CR46090, CG7029, CG14100, CG5390, Pu, cnc, Nup93-1, bys, sloth1, Rok, CG13001, Toll-7, yin, CG13197, Slc45-1, CG8483,
Coq7, Pdrg1, Syn, CG9737, CG4286, brwl, CG44098, mamo, CG4338, CG42699, Ubi-p63E, CG7849, mew, CG10283, Shawn, glob1, knk, Rad23, RpS2, CG10211, Samuel, CG7884, nvy, Syt12, CG3437,
sens, RpS14b, Boot, orb, Tspo, CG42306, Mcad, CG12237, lncRNA:CR34335, CG15653, CG1764, CG32115, Phf7, FBgn0265191, RpL31, dod, mir-276a, pigs, nonA, RhoGAP15B, Treh, mrt, Bicra, Tsp66E, Efa6,
PIG-F, snoRNA:2R:9445410, Drat, CadN, CG34347, lncRNA:CR42657, GlcT, CG11537, grnd, nemy, Osi17, esn, CG10324, Uhg4, GV1, RpL5, fray, CG8132, Prx6b, ph-d, CG3698, Vta1, lncRNA:CR43287, Adk2, ktub,
TRAM, bgcn, Glys, RpL34a, Cip4, Strip, amon, CG17726, Timp, snoRNA:Me28S-A2113, Gdap2, stai, CG42268, Hs3st-A, CBP, wdb, CG4743, CrebB, Oat, stan, reb, Regnase-1, Fatp1, pre-mod(mdg4)-W, exp,
Fem-1, sti, RpS19a, CG7950, CG17364, asRNA:CR44512, CG32647, snoRNA:Psi28S-3327a, His2Av, RpL14, CG2930, Sema5c, boi, Agpat1, JMJD7, CG13876, RpL9, Nmda1, Pgm1, Mtpbeta, l(2)k01209, chrb, CG8372, Grp170, CaMKI,
Ac78C, Diap1, Cad86C, Pgant1, CG8142, Uba2, Acox57D-d, tRNA:Ala-AGC-2-2, CG18428, LanA, snoRNA:CG43051-a, pyd, RhoGEF64C, Dph1, wds, CG9003, FBgn0027341, eEF1alpha1, Src64B, CG7148, cm, kek1, pre-mod(mdg4)-E, CG15312, l(3)L1231,
Mondo, Nopp140, CG34056, CG42831, wb, Dus2, Vha100-2, Evi5, asRNA:bsAS, Gbeta13F, nej, CG12395, CG11145, CG14664, Pepck2, Rm62, Rubicon, RpLP0, Cht8, asRNA:CR45895, CG7737, E(z), Obp99b, Nup154, Msr-110,
bs, CG8360, Karl, CG5381, snoRNA:Psi18S-1377a, hzg, fbl, lncRNA:CR43969, CIA30, flap, Btk, Glt, CG44838, rdx, Ifrd1, px, Nelf-E, srp, CG18467, CG12730, sprt, dbr, Mfe2, Tina-1, mRpS23,
Gprk2, Hers, ZAP3, Pvf1, rost, Ugt36A1, CG13117, lncRNA:CR44096, dpy, Wnt5, mts, CG8788, CG4098, Idh, CG8320, Mal-A5, CG7888, CG14327, Rab5, Pits, Inos, Tango2, tRNA:Gln-TTG-2-1, Csk, Jhbp7,
CG8814, snoRNA:Me18S-C1831, CG42748, rho, CG31523, CG32369, Atg4a, FBgn0259247, CG13921, bves, ome, Eip74EF, CG7806, scramb1, fog, Ank2, pre-mod(mdg4)-AD, twz, FBgn0265180, snoRNA:Psi18S-176, Tgi, mnb, Gli, Pde9, Obp56a,
CG46339, TrxT, chn, AnxB9, deltaCOP, CG13390, CG5758, CG11905, poe, Nepl8, Pif1A, CG44286, dx, CG13016, CG18507, Dab, east, bi, CAHbeta, Mer, tRNA:Glu-CTC-2-3, mol, ct, eIF1, Hr4,
Hrb87F, sty, fliI, Spn27A, RpL32, tRNA:Tyr-GTA-1-8, RpL37-1, snoRNA:Or-CD11b, Arl1, lncRNA:CR44895, orb2, Pink1, MESR3, RpL27A, CG3702, RpL28, ball, PNPase, lawc, Lasp, Z600, CG6749, SLC22A, Mvd, bnl,
CG11267, CG3764, CG9171, CG14947, salr, Stt3A, lin-52, MICAL-like, CG13603, CG4269, CG3009, asRNA:CR46145, CG7943, Dll, scrib, IRSp53, RnpS1, CG9399, tty, rdgC, snoRNA:Psi28S-2626, CG8079, lncRNA:CR44727, RpL36, CG14965,
CG17032, MFS18, CG12206, Cipc, snRNA:U1:95Ca, CG2972, Pyroxd1, CG13760, Osi24, snoRNA:Me28S-A1322, snoRNA:Me18S-C1366, LysX, Pex11ab, l(3)73Ah, lncRNA:yar, CG13654, Strica, RpL34b, Membrin, peb, Fas2, CG4393, FBgn0028336, Gmap, CG14805,
CG31140, rpr, Sox21b, Spase25, RpS10b, Argk1, RpL40, ps, Cpr, trh, Kal1, obst-B, CG7789, mfrn, danr, CG1888, CG13384, D19B, Gpat4, CG33170, CG44403, RpL17, Traf4, CG1354, Ack-like,
lncRNA:CR45328, Dad1, CG42613, CG11309, Neos, lncRNA:CR45054, CG4199, CG6287, 14-3-3zeta, mtg, eEF2, snoRNA:Me28S-G3255a, CG43394, Clic, Idgf2, cora, Mtl, CG32694, snoRNA:2R:9445205, CG9522, frm, FBgn0086031, CG9948, Lamtor5, mir-14,
Thor, Poxm, Cyp9f2, CG34033, SkpA, Gbp2, CG8036, hid, CG7991, Cht11, CG34310, jing, Sqor, lncRNA:CR45962, Pvf2, FBgn0019643, Gem4b, Fer2LCH, Plod, Dysb, Atet, Dpp10, snoRNA:185, cag, lncRNA:CR44444,
CG17834, Atg8a, CG5973, nab, FBgn0259700, Ugalt, pds5, Fmo-1, AsnS, osp, CG2747, rhea, RpS6, Ucp4A, Reck, FBgn0260441, CG34221, prage, lncRNA:CR45419, yki, AhcyL1, nsl1, raskol, dpr14, Dif,
Fili, RpS28b, qm, Nepl19, Pal1, Mnr, eEF1gamma, CG12942, Rack1, CG8858, lncRNA:marge, clt, haf, sob, ND-ASHI, jdp, POLDIP2, CG1635, Toll-9, CG6055, nuf, Hsp83, GstT3, rux, Mpc1,
Shrm, CG31098, CG43121, snoRNA:Psi28S-1232, AGO1, tRNA:Leu-CAG-1-5, CG4968, CG1146, DNaseII, alc, RpL13, pasi1, rempA, mav, lncRNA:CR44842, CG42806, Xrp1, lncRNA:CR43900, mir-4957, Fcp3C, CG33523, Nacalpha, CG5004, CG2865, Cnep1r2,
CG1806, GNBP3, NaCP60E, CG15390, Ip259, shot, Teh4, msi, ph-p, Rgl, mtgo, spn-A, tzn, CG31176, HDAC1, tRNA:Pro-TGG-1-2, Pgi, GstO3, lncRNA:CR44805, Or88a, Rpp14a, Ac13E, Vml, CG9691, fws,
emc, CG43759, pre-mod(mdg4)-U, asRNA:CR45142, CalpC, CG1648, IP3K2, saturn, CG11498, GEFmeso, beta-Man, Elp5, SLIRP2, Gint3, jar, tfc, NijA, snoRNA:Or-aca5, CG8420, pre-mod(mdg4)-Y, Bhmt, Drsl6, CG18766, DnaJ-H, CG10602,
CG13018, modSP, Jabba, CG14253, lncRNA:CR43650, Kah, Tmem214, CG5810, Pgd, CG2852, CG30197, sano, Rchy1, ver, Tsp, CG14817, SIDL, lncRNA:CR44985, lncRNA:CR45993, caps, Dpit47, Fhos, ena, RpL7A, CG31174,
step, lncRNA:CR42794, RpS15Aa, Ptpmeg2, CG13607, CG12863, lncRNA:CR45566, Brf, CG33725, Rrp46, Pld3, Cyp1, Syx4, CG11737, lncRNA:CR44723, Uhg5, Svip, Tollo, FBgn0026370, PH4alphaEFB, Naa40, CG33284
